positive regulation of macrophage colony-stimulating factor signaling pathway
Mus musculus, Gene Ontology annotations

Any process that activates or increases the frequency, rate or extent of macrophage colony-stimulating factor signaling pathway.

Identifier: GO:1902228
Synonyms: positive regulation of M-CSF signaling pathway; positive regulation of macrophage colony-stimulating factor signalling pathway; up regulation of M-CSF signaling pathway; up regulation of macrophage colony-stimulating factor signaling pathway; up regulation of macrophage colony-stimulating factor signalling pathway; up-regulation of M-CSF signaling pathway
Parent terms: is a positive regulation of cytokine-mediated signaling pathway; is a regulation of macrophage colony-stimulating factor signaling pathway
Regulates: positively regulates macrophage colony-stimulating factor signaling pathway
Aspect: biological process
Evidence codes: IEA electronic annotation; ISO sequence orthology

Genes annotated directly (1):
- Csf1 (colony stimulating factor 1 (macrophage)): involved in, IEA; ISO
